# GOBP_CARDIAC_PACEMAKER_CELL_DIFFERENTIATION

Organism: Mus musculus
Source: MSigDB 2026.2.Mm, GO biological process

cardiac pacemaker cell differentiation

Members (12):
Tbx18 Mesp1 Popdc1 Nkx2-5 Bmpr1a Kcnj8 Isl1 Shox2 Tbx5 Popdc2 Maml1 Tbx3

Exact source: GO:0060920
